RASGRP2
Homo sapiens, Harmonizome dataset Pathway Commons Protein-Protein Interactions

RAS guanyl releasing protein 2 (calcium and DAG-regulated). The protein encoded by this gene is a brain-enriched nucleotide exchanged factor that contains an N-terminal GEF domain, 2 tandem repeats of EF-hand calcium-binding motifs, and a C-terminal diacylglycerol/phorbol ester-binding domain. This protein can activate small GTPases, including RAS and RAP1/RAS3. The nucleotide exchange activity of this protein can be stimulated by calcium and diacylglycerol. Three alternatively spliced transcript variants encoding the same protein have been found for this gene. [provided by RefSeq, Jul 2008] (NCBI Entrez Gene Database, 10235)

Link: http://www.ncbi.nlm.nih.gov/gene/10235
Set type: interacting protein
Association: protein-protein associations from low-throughput or high-throughput protein-protein interaction data
Measurement: association by data aggregation

Genes (117):
CATSPER1 TRPC6 UBC TRPV1 TRPC1 CD4 PF4 HLA-DRA GNAI3 MCOLN1 SLC24A2 ERBB2 CATSPERD CCL11 GNAO1 ITPR3 CACNA1D TRPV6 TRPV3 CACNA2D2 CXCL10 RYR2 TRDN TRPC3 CNGB3
CACNA1A GNAI1 CLIC2 CACNB2 CACNG4 CXCR3 CACNA1E ATP2B1 ITPR2 TRPM3 NRG1 SIRAL1 APP TRPM7 RAP1B TRPC4 IFNGR1 CACNB4 CNGA3 PRKACA CACNB1 TRPV4 ORAI1 CXCL11 SH3BP2
ATP2B2 SLC24A1 WNT5A CNGA1 TRPM2 RYR1 GNAI2 TRPV5 NRAS ATP2B4 CD3G HLA-DRB1 TPCN2 GNAZ TRPM6 RAP1A CXCL13 CATSPER3 HTR3B TRPC4AP P2RX1 KRAS CXCL9 MCOLN2 MCOLN3
ITPR1 TAF1 IFNG FZD2 CD3E CACNB3 MAX CD3D DISP3 TRPV2 CATSPER2 TPCN1 JAK2 TRPC5 CNGB1 ZAP70 CATSPERG FLNA STIM1 TRPM1 HTR3D TRPC7 SRI LCK RRAS
CATSPERB TRPA1 RYR3 HTR3C ATP2B3 HTR3A CD247 CACNA1C FKBP1B CACNA2D3 CACNA1B CACNG2 TRPM8 ERBB3 PRKCQ JAK1 CATSPER4
